Organism: Macaca mulatta
Source: Gene Ontology annotations
Aspect: cellular component
Evidence codes: IEA electronic annotation

Genes annotated directly (2):
- ALG5 (ALG5 dolichyl-phosphate beta-glucosyltransferase): is active in, IEA
- EPM2A (EPM2A glucan phosphatase, laforin): located in, IEA

GO term: cytoplasmic side of rough endoplasmic reticulum membrane
The leaflet of the rough endoplasmic reticulum membrane that faces the cytoplasm, including any protein embedded in, attached to, or peripherally associated with it.
Identifier: GO:0098556
Parent terms: is a cytoplasmic side of endoplasmic reticulum membrane; part of rough endoplasmic reticulum membrane
